Organism: Homo sapiens
Source: Harmonizome dataset Phosphosite Textmining Biological Term Annotations
Set type: biological term
Association: protein-biological term associations by occurrence of biological term in abstracts of publications describing phosphosite on protein
Measurement: association by text-mining

Genes (163):
ACACA, ACLY, ADD2, AGTR1, AKT1, APP, AQP2, ASIC3, ATF2, ATN1, ATP1A1, ATP4A, BAD, BCL2, CACNA1C, CAMK2A, CASQ1, CFL1, CHGA, CKM, COMT, CREB1, CRK, CRYAA, CRYAB,
DBI, DLC1, DLG2, DLGAP1, DNM1L, DPYSL2, DRD3, DSTN, EIF2B5, EIF4EBP1, FABP3, FOXG1, FXYD1, FYN, FZR1, GABRG2, GATA4, GNG12, GRIA1, GRIA2, GRIA3, GRIA4, GRID2, GRIK2, GRIN1,
GRIN2B, GRM1, GRM5, GSK3A, GSK3B, GUCY1B1, GYS1, GYS2, H2AX, H3C1, HNF4A, HSPB1, HTT, INSR, IRS1, JUN, KIDINS220, KIRREL1, LIPE, LRP4, LYN, MAP1B, MAP2, MAP2K4, MAPK1,
MAPK14, MAPK3, MAPK8, MAPK9, MAPT, MARCKS, MAT1A, MTOR, MYL12B, MYOD1, NDRG2, NEFL, NFE2L2, NOL3, NOS1, NOS3, NPHS1, NR3C1, NTRK2, OPRM1, PDGFRB, PDIA3, PDPK1, PDZK1, PFKFB1,
PFKFB2, PGAP3, PIKFYVE, PKN1, PLA2G4A, PLN, PPP1R12A, PPP1R1B, PPP1R3A, PPP2CA, PRKAA1, PRKAA2, PRKAB1, PRKCA, PRKCB, PRKCD, PRKCE, PRKCZ, PRKD1, PRPH, PTEN, PTK2, PTK2B, RAF1, RAP1GAP,
RB1, RHO, RHOA, RPS6KA1, RPS6KA5, RPS6KB1, RUNX2, RYR2, SIRPA, SLC12A1, SLC12A3, SLC12A5, SLC38A3, SLC9A1, SLC9A3, SNAP23, SNAP25, SNTB2, SRC, SRPK1, SSTR2, STAT1, STAT3, STMN2, STMN3,
STXBP1, STXBP5, SYN1, TARDBP, TBC1D1, TLE1, TNNI3, TNNT2, TP53, TRPM8, TRPV1, UCP1, YES1

Gene list: rats-wistar
